Transcription factor: NEUROD4 (neuronal differentiation 4)
Species: Homo sapiens
Database: ChEA3 tissue library, retina
Content: genes co-expressed with the factor in samples of this tissue

Co-expressed genes (300):
MPPED2, PTPRZ1, CCNG2, SOX4, CLK4, GPM6A, TRIM9, CSRNP3, CXXC4, FABP7, AMER2, BTG1, B3GLCT, OTX2, SEMA5B, PRDM1, EML4, CRYBG3, MAB21L1, LHX9, FAM184B, FBXW7, STON1, EPC1, GRIK2,
MED13L, BHLHE22, ANGPTL1, BTBD8, SF3B1, ILDR2, TFAP2E, RPL12P30, ZBTB18, ASCL1, RORB, SRRM4, GTF2IRD2B, NCAM1, SYT6, MAGI1, EPC2, RIMBP2, MOB3B, PAG1, AIF1L, CNOT6L, LGR4, RASGEF1B, CCDC88A,
ATF7IP, SLC25A27, EPHB2, ZNF704, HEYL, FRYL, ZEB2, KDR, SORCS1, KMT5B, MSL2, CNOT2, LHX4, CADPS, MTERF2, UNCX, CLK1, RHBDL3, NSG2, CLASP2, P2RY1, THSD7A, RASA4, GLI3, KCNK3,
PHIP, SCYL3, ZNF3, DENND11, CREBZF, KDM3A, TIA1, RBM6, NEUROG2, DST, BACH2, RBM5, BMAL1, YTHDC1, C11orf87, TRIM67, ZNF292, TCF4, RSPO2, NIPBL, TTC21B, HECTD2, C9orf72, CREB1, EMSY,
SSBP2, EFCAB7, GLCCI1, LCORL, PUM2, SLC6A17, KLF12, PAN3, LRRTM2, TRMT13, USP47, IGSF9B, RCOR3, NBEA, UBXN7, BCLAF1, BAZ2B, COMMD3, PLPPR1, SECISBP2, DPY19L2, MTERF4, PNISR, SLC6A3, SENP7,
ART3, LEMD1, PHF20L1, MATR3, ZFP62, C2CD5, EEPD1, NKD1, OGA, PROKR1, CHD7, UBXN4, DCTN4, ZNF84, MON2, CRACD, ZNF454, KMT2E, WDR19, ABCA17P, NAA16, TOX3, GTF2I, MEIS1, TMTC2,
ZNF300, TRIM13, ZNF638, PTPRD, RALGPS2, CADM3, ZNF385D, STXBP5L, GRAMD1C, ZNF608, ZFP37, GRIA4, STAG1, NR2E1, MYB, FOXP2, UBR5, DMTF1, UBN2, QTMAN, SAMTOR, TOP2B, FAM184A, SOX2, NEUROD1,
ZBTB37, SORCS2, NR2C2, NRCAM, ZNF488, AL022345.10, ADGRL3, DCAF8, NES, GATB, NKTR, CYP4F25P, NWD2, NIPAL1, BTAF1, TRDMT1, LRP6, DACH1, AGO4, SRGAP3, SLCO5A1, PAPOLG, U2SURP, RP11-174C7.1, CELF2,
GAS1, DAPK1, PCGF3, ZNF140, NSD3, ZNF248, MDGA1, KIT, KLHDC8A, MEIS2, GRIN3A, HNRNPH1, LRRN3, TFAP2B, TRIB2, TTC14, UHRF2, ARMC8, RSRC2, ZNF318, SNRPGP10, ZNF654, ZBTB10, PRRT4, PCF11,
RFX3, AGAP4, ZNF596, TCF12, MMD2, ANKRD10, TLE3, LGI4, ADGRL2, ANKRD20A2P, ZNF354C, DNMT3A, PCM1, GALNT13, ZDHHC17, ZNF189, EPHA8, VSX2, STON2, ZBED5, INTS8, H3-3B, NR2C1, NOL4, DDX17,
PPP1R21, CHRNB4, PTPRR, PGAP1, CIB4, VXN, TMEM161B, TKTL2, CCNT2, SEPSECS, RP11-480N24.4, PTPRG, CPSF6, N4BP2L2, TRIM33, MARCHF1, CCDC14, PBX1, GRIK3, CMTR1, KDM5A, POU2F1, ZSCAN26, ZSWIM5, PRDM13,
CRIP3, ZKSCAN7, HDAC9, SYTL4, PIK3R1, MRLN, PDIK1L, CGGBP1, LRRC7, SNAPC3, SRSF5, C3orf70, TUT4, ARHGEF7, RBM33, MARCKS, ING3, TTLL7, STAG3, ZMYM2, TFDP2, OLFML2B, ATG2B, RBM12B, ARHGEF19
